Organism: Canis lupus familiaris
Source: Gene Ontology annotations
Aspect: biological process
Evidence codes: IEA electronic annotation

Genes annotated directly (1):
- GSK3B (glycogen synthase kinase 3 beta): involved in, IEA

GO term: regulation of microtubule anchoring at centrosome
Any process that modulates the frequency, rate or extent of microtubule anchoring at centrosome.
Identifier: GO:0150101
Parent terms: is a regulation of microtubule cytoskeleton organization
Regulates: regulates microtubule anchoring at centrosome
